Organism: Homo sapiens
Source: miEAA, miRWalk GO mature

microRNAs (77):
- hsa-miR-196b-5p
- hsa-miR-155-5p
- hsa-miR-16-5p
- hsa-miR-128-3p
- hsa-miR-32-5p
- hsa-miR-218-5p
- hsa-miR-99b-5p
- hsa-miR-133a-3p
- hsa-let-7e-5p
- hsa-miR-93-5p
- hsa-miR-124-3p
- hsa-miR-9-5p
- hsa-miR-1229-3p
- hsa-miR-331-3p
- hsa-miR-192-5p
- hsa-miR-101-3p
- hsa-miR-7-5p
- hsa-miR-3615
- hsa-miR-98-5p
- hsa-let-7a-5p
- hsa-miR-615-3p
- hsa-miR-1296-5p
- hsa-miR-877-3p
- hsa-let-7c-5p
- hsa-miR-34a-5p
- hsa-miR-30b-5p
- hsa-miR-21-5p
- hsa-miR-29b-3p
- hsa-miR-15b-5p
- hsa-miR-320a-3p
- hsa-miR-335-5p
- hsa-miR-17-5p
- hsa-miR-181a-5p
- hsa-miR-96-5p
- hsa-miR-196a-5p
- hsa-miR-30c-2-3p
- hsa-miR-27a-3p
- hsa-miR-340-5p
- hsa-miR-222-3p
- hsa-miR-185-5p
- hsa-miR-224-5p
- hsa-miR-106a-5p
- hsa-miR-27b-3p
- hsa-miR-92a-3p
- hsa-miR-193b-3p
- hsa-miR-122-5p
- hsa-miR-1226-3p
- hsa-miR-125b-5p
- hsa-miR-423-5p
- hsa-miR-26b-5p
- hsa-miR-376a-5p
- hsa-miR-375-3p
- hsa-miR-148b-3p
- hsa-miR-100-5p
- hsa-miR-29c-3p
- hsa-miR-339-5p
- hsa-miR-149-5p
- hsa-miR-342-3p
- hsa-miR-29a-3p
- hsa-miR-215-5p
- hsa-miR-221-3p
- hsa-miR-203a-3p
- hsa-miR-484
- hsa-miR-181b-5p
- hsa-let-7b-5p
- hsa-miR-1-3p
- hsa-miR-10b-5p
- hsa-miR-143-3p
- hsa-miR-30a-5p
- hsa-miR-183-5p
- hsa-miR-18b-5p
- hsa-miR-361-5p
- hsa-miR-423-3p
- hsa-miR-671-3p
- hsa-miR-132-3p
- hsa-miR-103a-3p
- hsa-miR-197-3p

microRNA set: GO0007601 visual perception
